Highly expressed in CD27- IgD cell
Rattus norvegicus, miEAA, Cellular miRNAome Highly expressed mature

microRNAs (8):
rno-miR-21-5p, rno-let-7i-5p, rno-miR-181a-5p, rno-let-7f-5p, rno-miR-142-5p, rno-let-7g-5p, rno-miR-26b-5p, rno-let-7c-5p
